Organism: Homo sapiens
Source: Enrichr library Rummagene signatures
Set type: gene sets mined from supplementary tables of open-access papers
Resource: https://rummagene.com/

Labelled down (30):
KPNA1 DNAJB9 CLTC WIPF1 CTSB HEXIM1 RAB21 UBE2B IL13RA1 TMEM183BP DEK BICD2 ARCN1 BLMH PABPC1 CAST NABP1 PPP1CB CREBBP SNX27 PSME3 TMEM183A EIF2S2 RAB11B PPP1CC
HNRNPU ACSL4 SACM1L NASP PABPC3

Gene set: PMC4557935-pone.0137461.s002.xlsx-Targets Of Down-Regulated miRNA-Unnamed 5
Study: PMC4557935
